peptide transport
Arabidopsis thaliana, Gene Ontology annotations

The directed movement of peptides, compounds of two or more amino acids where the alpha carboxyl group of one is bound to the alpha amino group of another, into, out of or within a cell, or between cells, by means of some agent such as a transporter or pore.

Identifier: GO:0015833
Parent terms: is a transport
Child terms with annotated genes: oligopeptide transport (51)
Aspect: biological process
Evidence codes: TAS traceable author statement

Genes annotated directly (1):
- PTR2 (peptide transporter 2): acts upstream of or within, TAS PMID:9232875

Further genes annotated to more specific terms (50):
ABCB28, AT1G22540, AT1G22550, AT1G22570, AT1G59740, AT1G72120, AT1G72125, AT1G72130, AT1G72140, AT2G26690, AT2G37900, AT2G40460, AT3G45680, AT3G45690, AT3G45700, AT3G45710, AT3G53960, AT3G54450, AT5G13400, AT5G14940, AT5G45450, AT5G46040, CLT1, CLT2, CLT3,
GGT2, NRT1.1, NRT1.6, OPT1, OPT2, OPT3, OPT4, OPT5, OPT6, OPT7, OPT8, OPT9, PTR1, PTR3, PTR4, PTR5, PTR6, YSL1, YSL2, YSL3, YSL4, YSL5, YSL6, YSL7, YSL8
